Organism: Drosophila melanogaster
Source: Alliance of Genome Resources curated wild-type expression

Genes expressed here (1):
- dsx (doublesex): (adult stage, in situ reporter) PMID:20454565

Structure: adult doublesex pC2m (male) neuron
Doublesex-expressing pC2 neuron of the male that is located in a more medial group within the pC2 cluster (Robinett et al., 2010). There are approximately 31 of these cells per hemisphere (Kimura et al., 2015).
Identifier: FBbt:00047361
Synonyms: doublesex-expressing medial pC2 (male); doublesex-expressing medial posterior Cell-2 (male); dsx-expressing medial posterior Cell-2 (male); dsx-pC2m (male)
Parent terms: is a adult doublesex pC2 (male) neuron; is a adult doublesex pC2m neuron
